Gene list: PMC8096789-MOL2-15-1566-s002.docx-0-RIOK3 RIOK3
Species: Homo sapiens
Database: Enrichr library Rummagene kinases
Study: PMC8096789
Set type: gene sets mined from supplementary tables of open-access papers
Resource: https://rummagene.com/

Genes (101):
- ACP3 (acid phosphatase 3)
- ALPG (alkaline phosphatase, germ cell)
- ALPI (alkaline phosphatase, intestinal)
- ALPP (alkaline phosphatase, placental)
- ANKK1 (ankyrin repeat and kinase domain containing 1)
- ARAF (A-Raf proto-oncogene, serine/threonine kinase)
- BPGM (bisphosphoglycerate mutase)
- CAMK2D (calcium/calmodulin dependent protein kinase II delta)
- CDC25B (cell division cycle 25B)
- CDC42BPA (CDC42 binding protein kinase alpha)
- CDK16 (cyclin dependent kinase 16)
- CDK4 (cyclin dependent kinase 4)
- CDKN1A (cyclin dependent kinase inhibitor 1A)
- CDKN1B (cyclin dependent kinase inhibitor 1B)
- CERT1 (ceramide transporter 1)
- CHUK (component of inhibitor of nuclear factor kappa B kinase complex)
- CILK1 (ciliogenesis associated kinase 1)
- CPNE3 (copine 3)
- CSNK2B (casein kinase 2 beta)
- CTDSP2 (CTD small phosphatase 2)
- DAPK2 (death associated protein kinase 2)
- DCK (deoxycytidine kinase)
- DLG2 (discs large MAGUK scaffold protein 2)
- EPHB6 (EPH receptor B6)
- ERBB3 (erb-b2 receptor tyrosine kinase 3)
- FASTK (Fas activated serine/threonine kinase)
- FGFR1 (fibroblast growth factor receptor 1)
- FXN (frataxin)
- G6PC2 (glucose-6-phosphatase catalytic subunit 2)
- GRK5 (G protein-coupled receptor kinase 5)
- GSK3B (glycogen synthase kinase 3 beta)
- INPP4A (inositol polyphosphate-4-phosphatase type I A)
- INPP5A (inositol polyphosphate-5-phosphatase A)
- INSR (insulin receptor)
- IRAK1 (interleukin 1 receptor associated kinase 1)
- ITPKB (inositol-trisphosphate 3-kinase B)
- MAK (male germ cell associated kinase)
- MAP3K3 (mitogen-activated protein kinase kinase kinase 3)
- MAP4K3 (mitogen-activated protein kinase kinase kinase kinase 3)
- MAPK10 (mitogen-activated protein kinase 10)
- MARK2 (microtubule affinity regulating kinase 2)
- MAST2 (microtubule associated serine/threonine kinase 2)
- MLKL (mixed lineage kinase domain like pseudokinase)
- MTM1 (myotubularin 1)
- MTMR3 (myotubularin related protein 3)
- MUSK (muscle associated receptor tyrosine kinase)
- MYLK (myosin light chain kinase)
- MYLK2 (myosin light chain kinase 2)
- MYO3A (myosin IIIA)
- NAGK (N-acetylglucosamine kinase)
- NTRK3 (neurotrophic receptor tyrosine kinase 3)
- PDGFRB (platelet derived growth factor receptor beta)
- PDK2 (pyruvate dehydrogenase kinase 2)
- PFKFB3 (6-phosphofructo-2-kinase/fructose-2,6-biphosphatase 3)
- PI4K2A (phosphatidylinositol 4-kinase type 2 alpha)
- PIK3C2A (phosphatidylinositol-4-phosphate 3-kinase catalytic subunit type 2 alpha)
- PIK3CD (phosphatidylinositol-4,5-bisphosphate 3-kinase catalytic subunit delta)
- PIK3R1 (phosphoinositide-3-kinase regulatory subunit 1)
- PIP5K1A (phosphatidylinositol-4-phosphate 5-kinase type 1 alpha)
- POMK (protein O-mannose kinase)
- PPFIA3 (PPFI scaffold protein A3)
- PPM1E (protein phosphatase, Mg2+/Mn2+ dependent 1E)
- PPM1J (protein phosphatase, Mg2+/Mn2+ dependent 1J)
- PPP2R2A (protein phosphatase 2 regulatory subunit Balpha)
- PPP3CA (protein phosphatase 3 catalytic subunit alpha)
- PRKAA1 (protein kinase AMP-activated catalytic subunit alpha 1)
- PRKAA2 (protein kinase AMP-activated catalytic subunit alpha 2)
- PRKAG2 (protein kinase AMP-activated non-catalytic subunit gamma 2)
- PRKAR1A (protein kinase cAMP-dependent type I regulatory subunit alpha)
- PRKCA (protein kinase C alpha)
- PRKCQ (protein kinase C theta)
- PRKCZ (protein kinase C zeta)
- PRPS2 (phosphoribosyl pyrophosphate synthetase 2)
- PSKH1 (protein serine kinase H1)
- PTK7 (protein tyrosine kinase 7 (inactive))
- PTPN13 (protein tyrosine phosphatase non-receptor type 13)
- PTPN2 (protein tyrosine phosphatase non-receptor type 2)
- PTPN4 (protein tyrosine phosphatase non-receptor type 4)
- PTPN5 (protein tyrosine phosphatase non-receptor type 5)
- PTPN6 (protein tyrosine phosphatase non-receptor type 6)
- PTPRD (protein tyrosine phosphatase receptor type D)
- PTPRO (protein tyrosine phosphatase receptor type O)
- PTPRR (protein tyrosine phosphatase receptor type R)
- RET (ret proto-oncogene)
- RIPK4 (receptor interacting serine/threonine kinase 4)
- ROR1 (ROR family WNT receptor 1)
- RPS6KA3 (ribosomal protein S6 kinase A3)
- RPS6KA5 (ribosomal protein S6 kinase A5)
- RSKR (ribosomal protein S6 kinase related)
- SRMS (src-related kinase lacking C-terminal regulatory tyrosine and N-terminal myristylation sites)
- SRP72 (signal recognition particle 72)
- SRPK3 (SRSF protein kinase 3)
- SSH3 (slingshot protein phosphatase 3)
- STK24 (serine/threonine kinase 24)
- STK3 (serine/threonine kinase 3)
- TIE1 (tyrosine kinase with immunoglobulin like and EGF like domains 1)
- TNK1 (tyrosine kinase non receptor 1)
- TRIB2 (tribbles pseudokinase 2)
- TYRO3 (TYRO3 protein tyrosine kinase)
- WEE1 (WEE1 G2 checkpoint kinase)
- WHR1 (winged helix repair factor 1)
